Organism: Canis lupus familiaris
Source: Gene Ontology annotations
Aspect: biological process
Evidence codes: IBA biological aspect of ancestor; IEA electronic annotation

Genes annotated directly (1):
- TGS1 (trimethylguanosine synthase 1): involved in, IEA; IBA

GO term: 7-methylguanosine cap hypermethylation
Hypermethylation of the 7-(mono)methylguanosine (m(7)G) cap structure at the 2' position of the guanosine residue to convert a mono-methylated cap to a 2,2,7-trimethylguanosine cap structure. This type of cap modification occurs on small nuclear RNAs (snRNAs) and small nucleolar RNAs (snoRNAs) and is dependent on prior guanine-N7 methylation.
Identifier: GO:0036261
Synonyms: 2,2,7-trimethylguanosine cap formation; conversion of m(7)G to m(3)G; m(7)G cap hypermethylation; TMG cap formation
Parent terms: is a RNA methylation; is a RNA capping
